Compound: BMS-986118
Species: Homo sapiens
Database: Probes & Drugs

Targets (8):
- CYP2B6 (cytochrome P450 family 2 subfamily B member 6): biochemical pActivity 5.09
- CYP2C19 (cytochrome P450 family 2 subfamily C member 19): biochemical pActivity 4.42
- CYP2C8 (cytochrome P450 family 2 subfamily C member 8): biochemical pActivity 5.77
- CYP2C9 (cytochrome P450 family 2 subfamily C member 9): biochemical pActivity 4.85
- CYP2D6 (cytochrome P450 family 2 subfamily D member 6 (gene/pseudogene)): biochemical pActivity 4.4
- CYP3A4 (cytochrome P450 family 3 subfamily A member 4): biochemical pActivity 5.47
- FFAR1 (free fatty acid receptor 1): cellular pActivity 6.3
- MAOB (monoamine oxidase B): biochemical pActivity 5.22
